microRNA set: CDH11
Species: Homo sapiens
Database: miEAA, NPInter mature

microRNAs (84):
hsa-miR-105-3p hsa-miR-1207-3p hsa-miR-122-3p hsa-miR-1251-5p hsa-miR-126-3p hsa-miR-1262 hsa-miR-1287-5p hsa-miR-1297 hsa-miR-1305 hsa-miR-138-2-3p hsa-miR-149-3p hsa-miR-16-2-3p hsa-miR-192-3p hsa-miR-195-3p hsa-miR-198 hsa-miR-205-3p hsa-miR-2113 hsa-miR-219a-1-3p hsa-miR-221-3p hsa-miR-222-3p hsa-miR-223-3p hsa-miR-24-2-5p hsa-miR-26a-2-3p hsa-miR-26b-3p hsa-miR-27a-3p
hsa-miR-297 hsa-miR-299-3p hsa-miR-302a-3p hsa-miR-30a-3p hsa-miR-30b-3p hsa-miR-30c-1-3p hsa-miR-30d-3p hsa-miR-30e-3p hsa-miR-3145-3p hsa-miR-3149 hsa-miR-3161 hsa-miR-3180-3p hsa-miR-320a-3p hsa-miR-320b hsa-miR-320c hsa-miR-320d hsa-miR-320e hsa-miR-338-3p hsa-miR-367-3p hsa-miR-371a-3p hsa-miR-376a-5p hsa-miR-412-3p hsa-miR-4255 hsa-miR-4267 hsa-miR-4279
hsa-miR-4288 hsa-miR-4307 hsa-miR-4325 hsa-miR-4465 hsa-miR-498-5p hsa-miR-501-3p hsa-miR-502-3p hsa-miR-513a-3p hsa-miR-519e-3p hsa-miR-520a-3p hsa-miR-520g-3p hsa-miR-520h hsa-miR-521 hsa-miR-524-3p hsa-miR-525-3p hsa-miR-532-3p hsa-miR-548c-3p hsa-miR-549a-3p hsa-miR-561-3p hsa-miR-574-3p hsa-miR-576-3p hsa-miR-577 hsa-miR-595 hsa-miR-626 hsa-miR-643
hsa-miR-647 hsa-miR-656-3p hsa-miR-664a-3p hsa-miR-675-3p hsa-miR-759 hsa-miR-891b hsa-miR-892a hsa-miR-892b hsa-miR-942-5p
